# mismatched DNA binding

Organism: Saccharomyces cerevisiae S288C
Source: Gene Ontology annotations
Aspect: molecular function
Evidence codes: IBA biological aspect of ancestor; IDA direct assay; IEA electronic annotation; IPI physical interaction; NAS non-traceable author statement

Binding to a double-stranded DNA region containing one or more mismatches.

Genes annotated directly (2):
- MSH3 (mismatch repair protein MSH3): contributes to, IDA PMID:17636021 | enables, IEA
- HNT3 (DNA 5'-adenosine monophosphate hydrolase): enables, IBA

Genes annotated directly: enables, IEA (9):
- MLH1 (mismatch repair ATPase MLH1)
- MLH2 (mismatch repair protein MLH2)
- MLH3 (mismatch repair protein MLH3)
- MSH1 (mismatch repair ATPase MSH1)
- MSH2 (mismatch repair ATPase MSH2)
- MSH4 (MutS family protein MSH4)
- MSH5 (MutS family protein MSH5)
- MSH6 (mismatch repair ATPase MSH6)
- PMS1 (ATP-binding mismatch repair protein)

Complexes and other annotated entities (5):
- DNA mismatch repair MutSalpha complex: enables, IPI PMID:8816473
- DNA mismatch repair MutSbeta complex: enables, IDA PMID:8600025
- DNA polymerase zeta complex: enables, IDA PMID:35217661
- MLH1-MLH3 endonuclease complex: enables, NAS PMID:23316435
- MutLalpha endonuclease complex: enables, IDA PMID:26170454

Further genes annotated to more specific terms (1):
NHP10

Identifier: GO:0030983
Synonyms: mispair binding; mispaired DNA binding
Parent terms: is a double-stranded DNA binding
Child terms with annotated genes: DNA insertion or deletion binding (7); guanine/thymine mispair binding (3)
